Organism: Homo sapiens
Source: LncTarD

Positively regulated targets (1):
- FOXP4 (forkhead box P4): Hepatocellular carcinoma, ceRNA(miR-4316), epithelial to mesenchymal transition(+);cell proliferation(+);cell migration(+);cell invasion(+); PMID 31114338

Regulator (lncRNA or gene): LOC105372579 (uncharacterized LOC105372579)
